Set: tumor necrosis factor-activated receptor activity
Species: Homo sapiens
Database: Harmonizome dataset GO Molecular Function Annotations
Description: Combining with tumor necrosis factor, a proinflammatory cytokine produced by monocytes and macrophages, to initiate a change in cell function. (Gene Ontology, GO_0005031)
Link: http://amigo.geneontology.org/amigo/term/GO:0005031
Set type: molecular function
Association: gene-molecular function associations from curated gene annotations
Measurement: association by literature curation

Genes (9):
- EDA2R (ectodysplasin A2 receptor)
- TNFRSF11A (TNF receptor superfamily member 11a)
- TNFRSF14 (TNF receptor superfamily member 14)
- TNFRSF18 (TNF receptor superfamily member 18)
- TNFRSF19 (TNF receptor superfamily member 19)
- TNFRSF1A (TNF receptor superfamily member 1A)
- TNFRSF1B (TNF receptor superfamily member 1B)
- TNFRSF25 (TNF receptor superfamily member 25)
- TNFRSF4 (TNF receptor superfamily member 4)
